phospholipid transfer to membrane
Mus musculus, Gene Ontology annotations

The transfer of a phospholipid from its site of synthesis to the plasma membrane.

Identifier: GO:0006649
Parent terms: is a phospholipid transport; part of membrane organization
Aspect: biological process
Evidence codes: IEA electronic annotation; IMP mutant phenotype; ISO sequence orthology

Genes annotated directly (4):
- Abca4 (ATP-binding cassette, sub-family A member 4): acts upstream of or within, IMP PMID:10412977
- Etnppl (ethanolamine phosphate phospholyase): acts upstream of or within, IMP PMID:34048714
- P2rx7 (purinergic receptor P2X, ligand-gated ion channel, 7): acts upstream of or within, IMP (occurs in T cell; occurs in spleen) PMID:12370338
- Vapb (vesicle-associated membrane protein, associated protein B and C): involved in, ISO

Genes annotated directly: involved in, IEA; ISO (4):
Osbpl11, Vapa, Osbpl9, Osbpl10
